positive regulation of protein localization to chromosome, telomeric region
Homo sapiens, Harmonizome dataset GO Biological Process Annotations 2023

Link: http://amigo.geneontology.org/amigo/term/GO_1904816
Set type: biological process
Association: gene-biological process associations from curated gene annotations
Measurement: association by literature curation

Genes (12):
CCT2 CCT3 CCT4 CCT5 CCT6A CCT7 CCT8 DKC1 GNL3 GNL3L TCP1 WRAP53
